Organism: Homo sapiens
Source: Harmonizome dataset WikiPathways Pathways 2024
Set type: pathway
Association: protein-pathway associations from curated pathways
Measurement: association by literature curation

Genes (19):
PRKCA, KCNQ3, BDKRB2, ITPR1, PPP3CC, PLCG2, ANK3, SCN1B, BACE1, CHRM1, STX1A, AKAP5, PRKACA, CALM1, PPP1R10, CSNK2A1, AGTR1, P2RY1, KCNQ2

Set: KCNQ2 related epilepsies
Link: https://www.wikipathways.org/pathways/WP5360.html
